NONMMUG016631
Mus musculus, miEAA, NPInter mature

microRNAs (4):
- mmu-miR-98-5p
- mmu-miR-1961
- mmu-miR-876-5p
- mmu-miR-140-5p
